Organism: Homo sapiens
Source: miEAA, miRWalk GO mature

microRNAs (45):
- hsa-miR-423-5p
- hsa-miR-15a-5p
- hsa-miR-139-5p
- hsa-miR-222-3p
- hsa-miR-106b-5p
- hsa-miR-149-5p
- hsa-miR-744-5p
- hsa-miR-15b-5p
- hsa-miR-193b-3p
- hsa-miR-215-5p
- hsa-miR-935
- hsa-miR-383-5p
- hsa-miR-192-5p
- hsa-miR-17-5p
- hsa-miR-122-5p
- hsa-miR-484
- hsa-miR-1-3p
- hsa-miR-185-5p
- hsa-miR-124-3p
- hsa-miR-93-5p
- hsa-miR-133b
- hsa-miR-29b-3p
- hsa-miR-155-5p
- hsa-miR-133a-3p
- hsa-miR-375-3p
- hsa-miR-23b-3p
- hsa-miR-186-5p
- hsa-miR-30a-5p
- hsa-miR-26a-5p
- hsa-miR-423-3p
- hsa-miR-101-3p
- hsa-miR-615-3p
- hsa-miR-877-3p
- hsa-miR-137-3p
- hsa-miR-320a-3p
- hsa-miR-34a-5p
- hsa-miR-92a-3p
- hsa-miR-9-5p
- hsa-miR-335-5p
- hsa-miR-26a-2-3p
- hsa-miR-21-5p
- hsa-miR-98-5p
- hsa-miR-181a-5p
- hsa-miR-221-3p
- hsa-miR-26b-5p

microRNA set: GO0034614 cellular response to reactive oxygen species
